Organism: Homo sapiens
Source: Harmonizome dataset GAD Gene-Disease Associations
Set type: disease
Association: gene-disease associations curated from genetic association studies
Measurement: genetic association by data aggregation from genome-wide association and other genetic association studies

Genes (1):
SLC6A4

Gene list: paroxetine
A benzodioxole that consists of piperidine bearing 1,3-benzodioxol-5-yloxy)methyl and 4-fluorophenyl substituents at positions 3 and 4 respectively; the (3S,4R)-diastereomer. Highly potent and selective 5-HT uptake inhibitor that binds with high affinity to the serotonin transporter (Ki = 0.05 nM). Ki values are 1.1, 350 and 1100 nM for inhibition of [3H]-5-HT, [3H]-l-NA and [3H]-DA uptake respectively. Displays minimal affinity for alpha1-, alpha2- or beta-adrenoceptors, 5-HT2A, 5-HT1A, D2 or H1 receptors at concentrations below 1000 nM, however displays weak affinity for muscarinic ACh receptors (Ki = 42 nM). Antidepressant and anxiolytic in vivo. (Chemical Entities of Biological Interest Ontology, CHEBI_7936)
